Organism: Caenorhabditis elegans
Source: WormBase phenotype annotations

Genes whose perturbation gives this phenotype (6):
- unc-84 (Nuclear migration and anchoring protein unc-84): (allele) WB:WBVar00143985
- mau-7: (allele) WB:WBVar00241255
- mau-8 (Phosducin domain-containing protein): (allele) WB:WBVar00241256
- unc-11 (Phosphatidylinositol-binding clathrin assembly protein unc-11): (allele) WB:WBVar00142932
- unc-83 (KASH domain-containing protein;Nuclear migration protein unc-83): (allele) WB:WBVar00143983
- pag-3 (Zinc finger protein GFI1 homolog pag-3): (allele) WB:WBVar00088519

Phenotype: backward kinker
Backward movement is often characterized by severe bending motions, more sharply angled and/or much deeper than stereotypical sinusoidal body bends of the control. Animal moves backward with uncharacteristic loss of smooth sinusoidal motion or body posture (Wormatlas).
Identifier: WBPhenotype:0000544
Parent terms: is a kinker
